Curated Gene Ontology annotations of one organism
Evidence codes: ISS sequence or structural similarity

host cell cytoplasm (cellular component, GO:0030430)
- ORF1 (Genome polyprotein): located in, ISS

ribonucleoside triphosphate phosphatase activity (molecular function, GO:0017111)
- ORF1: enables, ISS

Organism: Rabbit hemorrhagic disease virus-AST89
